Intercellular Adhesion Molecule-1
Homo sapiens, Enrichr library PhenGenI Association 2021

Set type: genes mapped to variants associated with a trait
Resource: https://www.ncbi.nlm.nih.gov/gap/phegeni

Genes (51):
SYT4 C10orf90 RPL35P3 STAMBPL1 SNORD3P3 PRRC1 CTXN3 BPNT2 CPPED1 PGBD3P2 ABRA MIR891A IBTKP1 DOCK1 ZIC5 LRP12 SGCZ RPL37P6 EDN3 CNTN6 SLC22A23 EXOC5P1 LOC642696 PRDM1 RP1
ABO CYCSP24 HMGB1P46 LRFN5 SURF6 CLEC10A MSH3 MAST4 SLC16A11 RPL23P9 ELL2P4 RNU7-51P EOMES CSMD1 CMC1 ICAM4 C9orf72 XKR4 UBL5P1 FBXO33 ZNF831 LARP1BP1 ICAM1 GTF2B ANKRD22
MIRLET7A1
